Organism: Pseudomonas aeruginosa PAO1
Source: Gene Ontology annotations
Aspect: molecular function
Evidence codes: IBA biological aspect of ancestor

Genes annotated directly (1):
- PA3306 (hypothetical protein): enables, IBA

GO term: broad specificity oxidative DNA demethylase activity
Catalysis of the reaction: a methylated nucleobase within DNA + 2-oxoglutarate + O2 = a nucleobase within DNA + formaldehyde + succinate + CO2. Catalyzes oxidative demethylation of the DNA base lesions N1- methyladenine, N3-methylcytosine, N1-methylguanine, and N3- methylthymine. Can also act of RNA.
Identifier: GO:0035516
Synonyms: 2-oxoglutarate-dependent DNA demethylase
Parent terms: is a 2-oxoglutarate-dependent dioxygenase activity; is a DNA demethylase activity
